KIN001-206
Homo sapiens, Probes & Drugs

Targets (14):
- ABL1 (ABL proto-oncogene 1, non-receptor tyrosine kinase): biochemical pActivity 7.29
- ABL2 (ABL proto-oncogene 2, non-receptor tyrosine kinase): biochemical pActivity 7.29
- CSK (C-terminal Src kinase): biochemical pActivity 7.09
- EPHA2 (EPH receptor A2): biochemical pActivity 7.11
- EPHB2 (EPH receptor B2): biochemical pActivity 7.12
- EPHB4 (EPH receptor B4): biochemical pActivity 7.27
- LYN (LYN proto-oncogene, Src family tyrosine kinase): biochemical pActivity 7.53
- MAP3K20 (mitogen-activated protein kinase kinase kinase 20): biochemical pActivity 6.33
- MAP3K7 (mitogen-activated protein kinase kinase kinase 7): biochemical pActivity 7.39
- MAP4K2 (mitogen-activated protein kinase kinase kinase kinase 2): biochemical pActivity 7.01
- MAP4K4 (mitogen-activated protein kinase kinase kinase kinase 4): biochemical pActivity 5.01
- MAPK14 (mitogen-activated protein kinase 14): biochemical pActivity 6.62
- RAF1 (Raf-1 proto-oncogene, serine/threonine kinase): biochemical pActivity 5.48
- SRC (SRC proto-oncogene, non-receptor tyrosine kinase): biochemical pActivity 6.69
